# CTU1

Organism: Homo sapiens
Source: Enrichr library BioPlex 2017
Set type: proteins that physically interact with the named protein or belong to its complex
Resource: http://bioplex.hms.harvard.edu/

Genes (16):
C11ORF48, CETN1, ECHDC2, FHL5, FKBPL, GAN, MAGEA1, MYCL, P4HA2, PLA2G10, RP2, SCRN1, THUMPD3, TINAG, VASP, VWCE
